Organism: Arabidopsis thaliana
Source: Gene Ontology annotations
Aspect: biological process
Evidence codes: IDA direct assay

Genes annotated directly (1):
- AT2G39210 (Major facilitator superfamily protein): acts upstream of or within, IDA PMID:31710151

Further genes annotated to more specific terms (30):
AT1G18910 AT1G60160 AT1G74770 AT2G04620 AT5G14880 CIPK23 COPT2 HAK5 KCO1 KCO6 KT1 KT2 KUP10 KUP11 KUP3 KUP5 KUP6 KUP7 KUP9 NHX1 NHX2 NHX3 NHX4 NHX5 NHX6
NHX8 SOS1 TRH1 ZIP11 ZIP2

GO term: inorganic ion import across plasma membrane
The directed movement of inorganic ions from outside of a cell, across the plasma membrane and into the cytosol.
Identifier: GO:0099587
Synonyms: inorganic ion import into cell
Parent terms: is a import across plasma membrane
Child terms with annotated genes: inorganic cation import across plasma membrane (30)
